# rno-miR-34b-3p

Organism: Rattus norvegicus
Source: miRDB v6.0
Method: targets predicted by MirTarget, scored from 50 to 100; a score above 80 is most likely real

Predicted targets, score 80 to 90 (19):
- Tcaim (T cell activation inhibitor, mitochondrial)
- Il6st (interleukin 6 cytokine family signal transducer)
- Abca15 (ATP-binding cassette, subfamily A (ABC1), member 15)
- Purg (purine-rich element binding protein G)
- Pou2af1 (POU class 2 homeobox associating factor 1)
- Tut4 (terminal uridylyl transferase 4)
- U2af1 (U2 small nuclear RNA auxiliary factor 1)
- Ppip5k2 (diphosphoinositol pentakisphosphate kinase 2)
- Neurod4 (neuronal differentiation 4)
- Zdhhc21 (zDHHC palmitoyltransferase 21)
- Rnf128 (ring finger protein 128)
- Flt3 (Fms related receptor tyrosine kinase 3)
- Mob1b (MOB kinase activator 1B)
- Tmem33 (transmembrane protein 33)
- Zfp189 (zinc finger protein 189)
- Hoxd13 (homeo box D13)
- Eif4e (eukaryotic translation initiation factor 4E)
- Slc2a13 (solute carrier family 2 member 13)
- Ahrr (aryl-hydrocarbon receptor repressor)

Predicted targets, score 90 to 100 (8):
C16h8orf48, Clock, Itpr2, Med7, Nckap1, Runx1t1, Tmem47, Wdr48
